Organism: Danio rerio
Source: Gene Ontology annotations
Aspect: cellular component
Evidence codes: IBA biological aspect of ancestor; IEA electronic annotation

Genes annotated directly (2):
- cstf1: part of, IEA; IBA
- cstf3: part of, IBA

GO term: mRNA cleavage stimulating factor complex
A protein complex required for mRNA cleavage but not for poly(A) addition.
Identifier: GO:0005848
Parent terms: is a mRNA cleavage factor complex
